Transcription factor: Rorc (RAR-related orphan receptor gamma) (part 2 of 3)
Species: Mus musculus
Database: TFLink, small- and large-scale evidence

Targets, continued:
Sla, Ptpra, Psmb9, Faim, Stk26, Cox16, Drg2, Rgs19, Il1rn, Evi2a, Top1, Elac2, Trafd1, Zbtb45, Parp2, Gfm2, Csnk1e, Dnajc7, Rapgef2, Fam53c, Ccnl1, Pdia3, Slc30a7, Gtpbp8, Ahdc1,
Elovl5, Syt12, Rcsd1, Ankrd39, Zfp563, Timmdc1, Polr1has, Ccr1, Fam131a, Zbed4, Cep350, Pced1a, Dph3, Mpp7, Atg9a, Magt1, Plcxd2, Zfp407, Lef1, Dis3l2, Cdca7, Aqp8, Hmga1, Rps6ka3, Zfp54,
Ces2e, Vps26a, Top1mt, Fcer1g, Vwa8, Timm8b, Tpst2, Map2k5, Rgs9bp, Katnip, Nr1i2, Hcst, Zfp26, Gabarap, Tom1l2, Garre1, Khnyn, Dusp1, BB014433, Stx4a, Lrrc40, Mroh8, Mdn1, Pet117, Clta,
Mrpl28, Cab39l, Lamb3, Adat1, Tmem256, H1f2, Susd3, Kif23, Grn, Acsl1, Ldlrad4, Rilp, Carnmt1, Kri1, Oplah, Ark2n, Slc68a2, Fbxo42, Tmem65, Bola2, Brd10, Uba1, Tfec, Zfp551, Lysmd4,
Rnf38, Hrg, Dner, Cebpg, Gnb2, Vopp1, Cops7a, Lmnb1, Imp3, Zfp41, Opa3, Xrcc6, Hspd1, Tex14, Tnk2, Eif2s3x, Gap43, Gtf3c3, Fastkd3, Myo7b, Hnrnpd, Vamp1, Fbxl19, C2cd3, Fermt3,
Kctd18, Apon, Utp18, Mdc1, Otud4, Vps72, Atp5mf, Dtl, Pabpn1, Nmt2, Zfp335, Elk4, Pxn, Ranbp3, Naif1, Ube2i, Kdelr1, Ccdc159, Faf1, Pwp2, Apmap, Rad9a, Wdr76, Erc1, Aldh18a1,
Nfkb1, Aif1l, Cetn4, Ep300, Alkbh2, B2m, Smim8, Ctla4, Ugdh, Clpp, Ugt1a1, Bdh2, Plin3, Tm7sf2, Aco1, Arl15, Get1, Pinx1, Zfp874b, Asrgl1, Cpsf4, Ppil4, Prkci, Styk1, Slc17a9,
Rpl38, Rfesd, Mpp3, Wnk1, Ube2s, Oga, Atg12, Cpd, Dhtkd1, Tnfsf9, Mapk6, Trim25, Gimap1, Lsm2, Chst15, Dnal4, Depdc5, 6330409D20Rik, Mturn, Tnfrsf4, Ppp1r10, Nek2, Prkrip1, Api5, Abcb4,
Taf1, Ddx27, Vipas39, Olig1, Cops8, Ankrd28, Gramd2b, Dusp11, Gars1, Nop58, Kin, Gen1, Shroom1, Bdp1, Ing3, Vps13b, Tm9sf1, Smpd3, Rabif, Il9r, Tbce, Ecpas, Mtpap, Rnf44, Mrm2,
Crot, Smpd2, Nsmce3, Adamtsl2, Klhl22, Peds1, Lpin2, Sfpq, Zup1, Lrrfip2, Pygl, Psmd6, Sertad1, Adarb1, Arhgap1, Ddx60, Eif4ebp3, Zfp637, Usp8, Adtrp, Gm20449, Ehd4, Pomp, Nr2c2, Gfer,
Acly, Atxn7l1, Tmbim1, Rest, Acsf3, Prxl2c, Bud31, Abcc3, Terf2ip, Zfp729b, Tbc1d7, Rdh14, Akap11, Fzd7, Nmt1, Mndal, Get4, Dhx58, Stx12, Cbr4, Kpna2, Rpusd2, Ube2w, Tmem39b, Abl1,
Nup43, Arpp21, Wars1, Ctnnbl1, Apex1, Slc35a3, Rusc1, Rnf20, Rmnd5a, Dnajb2, Meiob, Cop1, Ccdc112, Nup155, Or2y1f, Bcat2, Gatm, Ift122, Hnrnpr, Polr1d, Vim, Coa7, Kcnab2, H2bc7, Cyp2c68,
Sec11c, Trim30d, Limk1, Myo18a, Rnft2, Sun2, Fam117a, Tab1, Stx5a, Sdf4, Btf3l4, Phldb1, Sema4d, Nags, Atxn7l3, Ciapin1, Cyp4f15, Dram2, Fam168a, Psma4, Tsnaxip1, Prdm2, Tacc2, Tmem143, Atpaf2,
Il1rl1, Ankle1, Gskip, Sos2, Ifnar2, Ino80b, Cryz, Tmem229b, Bod1, Hdac4, Epm2aip1, Slc66a2, Tctn3, Nipsnap1, Mmut, H2ac21, Rnf185, Ccdc192, Msl1, Zfp953, Fam151b, Cebpa, Stag3, Gbp9, Kdf1,
Tor1b, Gtf3c5, Rabggtb, Yy2, Rdh16f2, Ifrd1, Krt222, Cfap298, Ddit4, Rngtt, Ppp1r37, Spata1, Arpc4, Tcn2, Arl6ip6, H2-T24, Pfn1, Fam169b, Dgkz, Elf2, Nemf, Osbpl5, Setd3, Znrf1, Lcmt2,
Ehbp1, Nr1i3, Nub1, Anapc7, Mad1l1, Pkm, Armc6, Mims2, Ppm1d, Zfp281, Lrp1, Noazfp, Bcl7c, Gemin5, Ankrd37, Irx2, Nek4, Scamp3, Aasdhppt, Rpl26, Wdr1, Abhd12, Necap1, Irak2, Zfp51,
Drc8, Mrps2, Btbd16, Cadm1, Rcor2, Zfp189, Dhx33, Sqor, Ap5m1, Zfand3, Kmt5a, Mtch2, Phospho1, Zfp280b, Pus10, Clec12a, Lnpep, Gtf3c2, Cbx8, Dym, Impdh2, Lzts2, Itgb1, Rufy1, Ndfip2,
Ptgfr, Abca8b, Kash5, Kmt2d, Acaa1b, Pgp, Itk, Zfp760, Vav2, Stat5a, Riox2, Ddx49, Elmo2, Nagpa, Exosc3, Copg1, Slco1b2, Setd1b, Zmat2, Zfp472, Ccr6, Hip1, Dipk1a, Mrpl4, Sgk3,
Dusp7, 1700056E22Rik, Alg9, Pou2f1, Tor2a, Ermp1, Tmem270, Naa20, Ptk2, Serpinc1, Mertk, Nfyc, Zfp644, Acyp1, Maf1, Irf6, B4galt5, Inafm2, Cdkl1, Bag6, Dnttip2, Erh, Ndufc2, Nab2, Cfap100,
Cnot11, Atp2c1, Zfp706, Kng1, Snrnp200, Gm10644, Med6, Kdm4d, Ndufs6, Tiam1, Oscar, Cyp8b1, Psd4, Ap3d1, Fn1, Thg1l, Usp19, Nbeal1, Atosb, Gnai3, Wfdc21, Dcaf1, Irf2bpl, Bloc1s3, Mroh1,
Ndufs2, Slc30a6, Med20, Pih1d1, Dusp4, Rad52, Ttc32, Slc16a3, Becn1, Prkab2, Ikbkg, Tor1aip1, Esd, Nelfb, Gcc2, Oxa1l, Tmem223, Sf3a1, Abhd14b, Slc25a45, Itgb3bp, Errfi1, Mvb12a, Ctla2a, Gm10717,
Pggt1b, Cep112, Mrpl45, Rab11fip3, Ints12, Acss2, Sdc4, Carf, Usp14, Stab2, Os9, Cacul1, Ctsc, Irf2bp2, Hinfp, Slc35a4, Kif15, Supv3l1, Acaa2, Kcnn4, Rdh9, Prkacb, Med21, Pik3c2a, Gnpnat1,
Qars1, Bcl2l12, Mfn1, Lemd2, Zbtb18, Jph3, Mtf2, Cpq, Fbxo33, Dennd6a, Hmgcr, Med24, Fam114a1, Lims1, Cog4, Otud5, Foxa2, Brf1, Mtmr3, Bet1l, Kbtbd13, Klc1, Zfp354b, Ptp4a2, Lsr,
Ccdc12, Zfp354c, Smim26, Zfp60, Bnip1, Tmem87a, Dlc1, Kat7, Sdhd, Dmd, Zfp365, Arid3b, Pnkd, Hapln2, Cstf2t, Bola3, Golim4, Ifi47, Zdhhc23, Snx18, Rnaseh2b, Tubg1, Mtss1, Dync2li1, Casp2,
Fbxw5, Rpusd3, Fgd6, Rpl30, Sema3f, Uqcrb, Srgn, Zfp825, Crem, Nfatc2ip, Mllt10, Rbm10, H2-Q10, Proc, Slpi, Prr13, Smad4, Slc25a35, Tmem59, Maml3, Creld1, B3gnt2, Prmt3, Trbc1, Ccdc191,
Dus4l, Cnmd, Chkb, Macrod2, Btbd10, Secisbp2, Tmem131, Ubiad1, Tpgs2, Med13, Toe1, Rsbn1, Timm21, Pla2g15, Gpr162, Phkg1, Rab23, Aph1a, Rnd2, Rhobtb1, Pole2, Mtif2, Cers2, St13, Ppdpf,
Polr3f, Suz12, Rars2, Ino80, Rpl13a, Ptrhd1, Zfp292, Cyp2c39, Slfn3, Anapc1, Mlec, Ttc4, Hspa13, Magoh, Osbpl2, Brat1, Ccdc157, Nle1, Tlnrd1, Ndor1, Chchd1, Trit1, Atad2, Pttg1, Sarnp,
Adck2, Itsn1, Camk1d, Gar1, Psma7, Bcl7a, Rpn1, Ticrr, Atg101, Pafah1b2, Kng2, Wdr83os, Ift22, Zfp142, Pfdn5, Mrpl38, Atp7b, Cideb, Sult2a8, Rft1, Jmjd8, H2ac22, Trim65, Snx27, Tmprss6,
Gpatch4, Dmtf1, Timd2, Fam219b, Tubgcp3, Ttc38, Hibadh, Cipc, Rmi1, Flywch1, Sik3, Rasal2, Obi1, Carm1, Tbrg1, Atpsckmt, Pdcd7, Sik1, Cdiptos, Zfp91, Zswim8, Garin5a, Slc38a2, Psme2, Snapc2,
Fah, Stx18, Usp34, Pak6, Sdad1, Surf4, Klrb1b, Atg16l2, Champ1, Rwdd3, Poc1a, Cpeb2, Ndufs3, Timcc, Dhodh, Plekhj1, Msh4, Ppp2ca, Mc5r, Garnl3, Rgl2, Rad23a, Trabd2b, Arrb2, Mthfs,
Eif3a, Lamtor1, Slf1, Bin3, Rfc4, Nol8, Tmtc2, Cdk4, Prim2, Ugt1a5, Pde8a, Setmar, Zmynd8, Rnf40, Pip4k2b, Slx4, Orc4, Homer1, Spsb1, Arsb, Tgfb1, Ywhaz, Ambra1, Mrps18c, Stard7,
Mtch1, Eloa, Gm8369, Eif2ak1, Slc39a14, Cd2ap, Ddhd1, Rapgef6, Serpini1, Ralgapa1, Taz, Dag1, Nin, C1qtnf9, Nfxl1, Ccl9, Plagl2, Gm10840, Csnk1g1, Rpp38, Gas1, Gm28043, Ywhaq, Nup153, Fau,
Hsp90b1, Slc10a5, Amotl2, Cited2, Dgat1, Cep104, Srek1ip1, Men1, Anapc13, Inpp4b, Pbxip1, Cnih4, Dnase1l1, Derl1, Fubp3, Pcmtd1, Ugt2b34, Got2, Pcbp1, Fam227a, Paics, Pin1, Zfp1006, Ap5z1, Tmem87b,
Ptms, Ppp5c, Tmed7, Faah, Bclaf1, Aurkb, Acadm, Ube2e3, Papss2, Ddx24, Ackr2, Tbc1d24, Ell, Ago2, Thumpd3, Alb, Inppl1, Ccnd2, Rhog, Gch1, Rlf, Actb, Trbj2-2, Lars2, Mob1a,
Heg1, Dazap2, Gm10718, Ajuba, Zbtb1, Ttc9c, Sap30, Yipf5, Ugt2b5, Rcn2, Guf1, Qtgal, Akap10, H2aj, Eif2s3y, Rtraf, Scarb2, Bckdha, Lrrc51, Rnf135, Neil1, Camkmt, Zfp202, Sugt1, Zfp40,
Cplane2, Cry2, Chpt1, Nsun3, Pdlim1, Hddc3, Serpine1, Sirt2, Rtel1, Dnajc8, Mcrs1, Srd5a1, Tmem60, Atg4b, Herpud1, Spp2, Fxyd4, Aldh2, Slc19a1, Arc, Cdkn2c, Pmm2, Btg1, D16Ertd472e, Dlgap4,
Hpn, Gm21974, Zdhhc5, Frat1, Lzic, Cyp3a11, Lrrc8b, Camk2d, Zfp740, H2bc3, Chrnb1, Tm4sf4, Dmxl1, Tbc1d22a, Lmna, Xtbd1, Galnt9, Tusc2, Rras2, Or9m1b, Celf2, Mdfic, Gata4, Mien1, Tmco1,
Erg28, Pigf, Inmt, Slc61a1, Cmip, Dcakd, Ccdc117, H2-D1, Pbld1, Zfp397, Usp25, Acd, Npr1, Map3k8, Kdm8, Dcaf13, Hpx, Pcbp2, Pah, Ubald1, 1810062G17Rik, Def8, Glyr1, Vangl2, Top2b,
Pars2, Sec14l2, Sult5a1, Tiparp, Tppp3, Aldh4a1, Cyp1a2, Mdh2, Phyhd1, Hyal1, Scp2, Slc38a7, Dctn1, Atp9b, Aldh9a1, Gemin6, Rpl41, Leap2, Tap2, Pik3r1, Spata2, Rusf1, Ptbp1, Klf10, Gm43552,
Iqcg, Trappc3, Ggps1, Cradd, Bak1, Tcp11l2, Rreb1, Efna1, Pacc1, Pias2, Ubqln4, Cd53, Gimap9, Prkca, Gm10941, Sft2d1, Ak5, Zfp35, Cd209c, M6pr, Mettl28, Bloc1s1, Nucb1, Nop2, Zfp69,
Larp7, Psmb4, Agap3, Arsk, Tbc1d23, Churc1, F12, Zyx, Rpsa, Ano6, Rad51, Satb1, Tfe3, Mis12, Srcin1, Hsph1, D8Ertd738e, Plekhm1, Aldh16a1, Spg7, Polg, Sipa1l3, Abcb9, Tnfaip8l3, Cdc26,
Uros, Tspan4, Il5, Mapkapk5, Gm5447, Bud13, Tubb4b, Etv6, Myo5a, Rnf34, Sdr9c7, Tmx1, Sypl1, Pigm, Slc39a9, Supt7l, Spmip7, Lrrc66, Tmem11, Pla2g6, Slc23a1, Rnf168, Eid2b, Trp53inp2, Ccdc69,
Gbp6, Lmbr1, Nadk2, Hnrnph1, Adra1a, Tgfbr1, Sf3b6, Agk, Zcrb1, Pisd, Procr, Tfrc, Hsp90aa1, Slc27a5, Pfdn2, Nfic, Orai1, Hbs1l, Napg, Trmt1, Bod1l, Cul3, Arhgap23, Hao1, Ncoa2,
Calr3, Zfp975, Zfp595, Rgs12, Tmx3, Traf3ip2, Ndufaf4, Uqcc1, B230217C12Rik, Dlg4, Ccnk, Eepd1, Ranbp6, Tigd3, Glrx5, Kbtbd7, Spred2, Plekha4, Hps4, Ppfia1, Fktn, Smad5, Ivns1abp, Msh5, Kif18a,
H2bc21, F10, Phf8, Echdc3, Hes1, Acaca, Hnrnpa0, Znhit1, Zfp119a, Herc2, Ap4e1, AU041133, Irs2, Tifa, Scube2, Urgcp, Mrpl33, Lyrm2, Crat, Nfkbib, Txn2, Gpnmb, Tasor2, Lrp8, Ssc4d,
Tmcc3, Rnase4, Eif2s2, Pipox, Rdh1, Orm1, Vwa5a, Kansl2, Cbfb, Bzw2, 1810049J17Rik, Snx14, Zfp334, Ube2n, Stk38l, Rrp12, Dab2ip, Rtn4, Lhfpl7, Snrnp70, Slc25a47, Rps6ka5, Flvcr1, Wdr74, Zfp949,
2310022A10Rik, Nme1, Mogs, Egf, Mat2b, Lysmd3, Tatdn2, Cdadc1, Lrrc75a, Pik3r3, Pnrc2, Cd247, Golm1, Cnot6, Zcchc2, Adsl, Wdr4, Or9e1, Il22b, Or2j6, Rpl6, Dmgdh, Txnl4b, Ddx17, Samtor,
Zfc3h1, Zfp451, Mdm4, Qrich1, Sdcbp, Tet2, Fads1, Klhdc4, Tmt1b, Atp5mc3, Rad17, Spns2, Nsfl1c, Slc9a1, Aen, Etfrf1, Mrpl32, Ranbp1, Sidt2, Eno1, H2ac11, Pnpo, Erbin, Cox5a, Prodh2,
Cpn2, Gdpd5, Inhbe, Lemd3, Nutf2, Tex261, Aldoc, Calm3, Leprot, Tcirg1, Gins1, Cfb, Smlr1, Arl5c, Nfkbiz, Ten1, Lrrc27, Zfp764l1, Scaf11, Slc25a12, Clic1, Stk38, Ewsr1, Tmem260, Vps51,
Rpl18a, Ctsf, Eif2b5, Atp6v0e, Ywhag, Kbtbd4, Cyth3, Crlf2, Ttc39d, Kif1b, Prkar1b, 1810024B03Rik, Slc25a13, Pole4, Zfp160, Nktr, Septin10, Orc3, Lmo2, Gtf3c6, Tfpt, AW554918, Agpat1, Zfp65, Ccdc146,
Ctnna3, Tuba1b, Mtf1, Oxr1, Usp40, Smndc1, Zfp113, Yjefn3, Tbk1, Txndc16, Vps25, Tmed5, Tmc8, Sdhaf2, Ost4, Slc16a6, Eed, Lonp1, Txndc17, Vac14, Zfp976, Atp6v1d, Egln1, Lsm10, Gatc,
Cyp27a1, Map4, Sec22b, Mtfr2, Strip1, Sanbr, Gck, Pcmt1, Ly96, Fbxl9, Tmem42, Hcfc1, Bach2, Zbtb43, Pls3, Ube2ql1, Pcm1, Eef2k, Msh3, Cox6b1, Gpn3, Bnip3, Ppp6r3, Ccne2, Mrps6,
Polr3gl, Eef1g, Pcnp, Raver1, Use1, Sec62, Coxfa4, Sh2d1a, Man1b1, Lrrc58, Zkscan3, Tent4a, Nanos1, Polr2e, Cry1, Prr7, Upf3b, Ccdc73, Ovca2, Tex10, Vps11, Bfsp2, Sema4g, Grb7, Hivep1,
Inpp5b, Ythdf3, Bap1, Hnrnpul1, Fbxo9, Mylip, Lars1, Il2rg, Chmp3, Inpp4a, Usp45, Anks4b, Hrh3, Elovl1, Dnaaf19, Ankrd13c, Ptger1, Agrp, Plk4, Cstf3, Sys1, Zscan26, Zfand2a, Taf4b, Ms4a4c,
BC025920, Fxn, Tssk6, Psenen, Glyat, Serpina1b, Rpl13, Fancd2, Usp28, Pitpnb, Ccdc127, Mtmr10, Pgghg, Rexo1, Celsr1, Ptma, Trpm8, Crmp1, Fbxw2, Prepl, Cox11, Dzank1, Cacfd1, Nup133, Ugt2b36,
Tgfbr2, Washc2, Rps26, Txnrd2, Stt3a, Sec22c, Crim1, Gprc5c, Mrpl34, Cenpc1, Trappc8, Smyd4, Blzf1, Sec23a, Ccny, Siah1b, Rps3, Ilf2, Tnfrsf25, Ppig, Il16, Ubxn4, Arhgap45, Gbp4, Rdh16,
Lin54, Fst, Spx, Gfm1, Ehd1, Zbtb2, Thumpd2, Poln, Slc3a2, Dpp9, Dynlt5, Ing1, Slc35h1, Orc1, Dctn6, Sec61b, Tbc1d10b, Irf2bp1, Psmd10, Dyrk3, Nme6, Gm20521, Mtnd4, Ebi3, Aip,
Slain2, Nsd2, Csk, Gstcd, Lipt1, Nr4a3, Rbbp5, Bsg, Pdzk1, Abcd3, Med1, Ramac, Polg2, Kdelr2, Mbtps2, Bpgm, Il3ra, Son, Rpusd1, Foxred1, Mmgt2, Ppp6c, Nap1l4, Akr1e1, Elp6,
Fam110c, Senp2, Cmtm6, Ribc1, Ube2j2, Top2a, Gart, Il18r1, H2ac18, Rcbtb1, Zzz3, Or10ag58, Syp, Krcc1, Gm29394, Hnrnpf, Arrdc3, Dennd11, Rdh5, Eif3l, Rpl4, Kif22, Rpl32, 4933406P04Rik, Ddc,
Rara, Mrps33, Crtc2, Mrap, Sri, Zfp708, Gtf2a1, Hsd17b14, Ift80, Ablim2, Chmp5, Ppt1, Chd1l, Dmac2, Creg1, Cyp2r1, Rnf7, Sirt1, Msrb2, Virma, Nup50, Arhgap29, F13b, Thtpa, Mex3c,
Or5k8, Lactb, Nhlrc3, Mapk14, Aktip, Itih3, Ube2v1, Zdhhc6, Cd93, Cercam, Galnt10, Hsd3b7, Stk35, Ghr, Dvl1, Fam89b, Fbxo5, Pofut2, Zmiz1, Gm43738, Fh1, Rbm18, Ankrd24, Dpm3, Trappc12,
Ust, Limk2, Marchf3, Cd84, Phf21a, Bcl2l2, Syt11, Mier1, Sp3, Thrap3, Ing2, Snrk, Uvssa, Stx16, Hsf4, Cenpv, Ssbp1, Tmem245, Sppl2b, Slc39a1, Smarcad1, Exph5, L2hgdh, Slc35g1, Vps35l,
Polr2k, Eif2b2, Mogat1, Elmod2, Chrna2, Oas1b, Cdk5rap1, Pptc7, Slc7a6, Dpep2, Fads2, Fbp1, H2az2, Lmln, Fnbp4, Ncln, Rbak, Phf12, Tbl3, Slc35d1, Coa6, Clmp, Pskh1, Blmh, Sav1,
Med8, Sesn2, Fbxl20, Glyctk, Alg1, Ccr4, Pex12, Commd2, Plscr1, Ninj2, Crygn, Wwp1, Cdkn2b, Lias, Ptbp3, Fkbp1a, Rdh16f1, Suclg1, Crip2, Septin1, Dus1l, Rrp15, Ctps2, Pradc1, Islr2,
Btbd6, Prpf18, Lag3, Tnfrsf22, Lonrf1, Cyp2a12, Ndufb5, Hexa, Dctn5, Srp68, Pabpc1, Mrps31, Acy3, Rbsn, Rpgrip1l, Ogdh, Pmpcb, Rdh12, Actr1b, Map3k12, Ireb2, Tyw2, Eif2a, Cct4, Zfpm1,
Apaf1, Mettl18, Prlr, Rabl3, Reep6, Hbp1, Glod4, Snx19, Gmppa, Dcp1b, Osgin1, Drc3, Heca, Zdhhc21, Cap1, Twf2, Lyn, Tmtc3, Gm20715, Sfr1, Myd88, Cldn14, Gm20390, Mrpl57, Usp3,
Bhlhe40, Hint2, Uba7, Arih1, Slc66a1, H2bc4, Cdc27, Hax1, Pigc, Myo5c, Mtfr1l, Zfp458, Mro, Pfdn4, Dxo, Coq3, Raver2, Mypop, Rassf7, Prdm4, Ahctf1, Smarcd1, Prpf3, Slc16a2, Bbox1,
Zfp526, Npc1, Sars2, Leo1, Abca6, Wdr73, Supt3, Gtpbp1, Nup107, Tchp, Zscan20, Ift27, Nup205, Nkapd1, Rbm12b1, Fbxo7, Pi4k2a, Abcg1, Nudt1, Tecpr2, Hook3, Ube2z, Psmf1, Dtnb, Aldh3a1,
Rpl39, Dynlrb1, Tmc6, Acap2, Rmdn3, Znrd2, Frmd4b, Mcm3, Rpl7, Taok3, Ccdc85c, Ints1, Bbs1, Trim46, Far1, Edem1, Zfp454, Hsf1, Traf4, Myh9, Mettl1, Pom121, Cyp4f13, Kctd12, Rtn4rl1,
Oard1, Zfas1, Cenpu, Srsf6, Prim1, Tanc1, Tmem50b, Cog8, Kank2, Ncaph, Cep70, Aplp2, Mpdu1, Wdfy1, Ndfip1, Ctsl, Rc3h2, Desi2, Wac, As3mt, Vps29, Lrp11, Smad7, Igf2, Mrfap1,
Coro7, Cfap77, Rccd1, Etfdh, Swt1, Ddb2, Celf1, Kdm1b, Prrc1, Rbm34, Anp32e, Msh2, Depdc1b, Bin2, Mast2, Eps15l1, Ccdc47, Chst11, Pabpc4, Gm28044, Bub1b, Nars2, Faap24, Dync1li2, Ddias,
Foxp4, Klhl2, Ythdf2, Rrn3, Eif1a, Xndc1, Psmc3, Edrf1, F11, Tbpl1, Ache, Wdr77, Hars1, Gnptab, Ctnnd1, Scrt1, Erln, Akt1s1, Gaa, Rap2a, Zfp266, Trf, Gm9903, Ube2g2, Nudt6,
Cmtm7, Tuba1a, Stub1, Dna2, Nrde2, Rbm22, Polr2j, D2hgdh, Zwint, Mindy2, Pip5k1a, Uqcc5, Ncstn, Fam221a, Mup21, Tex12, Zfp110, Alkbh4, Gcdh, Ier5, Topbp1, Ehmt2, Eaf2, Cul5, Prrc2c,
Elavl1, Dhx32, Prune1, Pias4, Fermt2, Rcc1, Dab2, Cyb5d2, Ifi209, Zkscan17, Klf3, Lrrc45, E2f2, Vkorc1l1, Hspb1, Psmd2, Slmap, Ndrg4, Uba2, Ap1ar, Tox4, Tlcd3a, Ptpn3, Selenos, Drc2,
Smcr8, Slc39a3, Itga5, Josd2, Gbp2, Gss, 9530068E07Rik, Dynlt4, Pus7, Zpr1, G3bp1, Sp2, Rfc2, Trpc4ap, Wdr12, Pigu, Haghl, Atp6v1h, Zfpl1, Ubl4a, Rasa2, Cimip3, Rnf11, Etnppl, Tigd5,
Vps13d, Vmp1, Mef2d, Rab8a, Hid1, Aurkaip1, Ephb2, Ublcp1, Gramd1a, Cep41, Slc4a7, Kti12, Heatr6, Map4k2, Tango6, Aplf, U2af1l4, Cdc50a, Arl4a, Pfkfb4, Fkbp2, Zfp777, Ppara, Ctsd, Cpsf4l,
Mlh1, Klf13, Hhat, Lysmd1, Nadk, Rbm43, Gm21992, Rpl23, Synpo, Cadps2, Nlgn2, Acads, H6pd, Med7, Rxrg, Aunip, Scap, Cdc73, Mgst3, Serbp1, Arpc3, Nup42, Lpp, Idua, Cfap65,
Trmu, Bop1, Lrwd1, Sec23ip, Arhgap26, Mrpl1, Tcf4, Acp5, Fam168b, Snap23, Trmt1l, Slc39a13, Atox1, Zfp512, Stxbp3, Arfgap2, Tmem203, Cyp3a59, Hyal3, Haus4, Ugt2b35, Ppp1r12b, Slc75a1, Eci2, Dclk1,
Znfx1, Lsm11, C1d, Agmo, P4ha1, Pcf11, Ubap2, Col18a1, Chac2, Ap3m1, Mospd3, Ankzf1, Arl4c, Zfp473, Mpzl2, Inpp5k, Terf2, Ces2a, Spata6l, Pex13, Tefm, Ephb4, Ift88, Nubp2, Ppil3,
Sh3bp5l, Ccnt1, Lsg1, Pigq, Ensa, Slc25a32, Npm1, Mapk3, Ppip5k2, Stx6, Bysl, Kif16b, Nol6, Ech1, Megf11, Tanc2, Pip4k2a, Ndufb4, Ginm1, Fam53a, G6pc3, Gnptg, Shld2, Gnpda2, Rfx7,
Rpl7l1, Akr1d1, Myl12a, Blcap, Btbd2, Lgals9, Ilrun, Tmem160, Mycn, Rnf43, Rpf1, Ston2, Mmp14, Mbd5, Ca14, Itih4, Csrnp2, Fam91a1, Tmem186, Serhl, Ube2j1, Ppp2r3d, Napb, Tmem128, Ss18,
Ebna1bp2, Banp, Ccr8, Lurap1l, Mrpl49, Fank1, Psmd13, Esf1, Btbd9, R3hcc1, Srebf2, Dcp1a, Trat1, Cmc4, Dph7, Usb1, Sec31a, Cmc2, H2-Q4, Wdr24, Impa2, Mettl3, Pfdn1, Vps37a, Ubc,
Gpr146, Gmpr2, Gypc, Lpin3, Ski, Nop14, Cdk11b, Znhit6, Fmo5, Cops7b, H2ax, Pitpna, Ppp3r1, Tomm6, Kif4, Tasp1, Slc25a19, Ccnt2, Slc41a1, Ano7, Fsip1, Dnaaf4, Caap1, Mcm6, Ociad2,
Dohh, Itpka, Sowahc, Vma22, Luc7l, Nbr1, Mkks, Lbp, Pde4dip, Apc, Ptpn2, C4b, Slc49a4, Dnajb14, Pex11b, Tent5b, Amigo1, Mus81, Meaf6, Cand1, Slc52a3, Map3k13, Matr3, Nudt19, Iqcc,
Tsen54, Rab10, Btrc, Lrch4, Smg9, Ddx54, Rad1, Ap2m1, Rab2a, Lcmt1, Azin1, Tmpo, Rbm14, Gm826, Mex3d, Krt6b, Prkcsh, Serpina3m, Pigt, Plekhb1, Cth, Ap5s1, Sec16a, Adam32, Rps11,
Slain1, Mrm3, Slc13a5, Man2b1, Fam124b, Nopchap1, Efcab12, Lrrc1, Arel1, Tnpo2, Slc5a3, Hsf2, Brme1, Gcgr, Tnfrsf23, Snx15, Mettl14, Mettl22, Marveld2, Mvk, Ccl26, Zfyve9, Wee1, Vars1, Prdm15,
Capn2, Brwd3, Tgif1, Tgif2, Myo9b, Haus3, Ndufa12, Zbtb46, Denr, Pde6a, Med31, Ints10, Cyp7a1, Ggnbp1, Ctc1, Cep43, Prdm1, Ube2d3, Wsb2, Cenpa, Tmt1a, Psmb2, Crk, Scyl1, Yap1,
Akr1c14, Rnf115, Slc38a6, Stk25, Tcf12, Paqr8, Ep400, A330017A19Rik, Slc16a11, Rab43, Zfp622, Rbm12, Samd9l, Emx2, Csnk2a2, Rai1, Chmp2a, Pheta1, Maob, Cops5, Krr1, Gabpb2, Stmn1, Usp24, Sptssa,
Necab1, Sec24d, Tpst1, Aftph, Cdnf, Med28, Trmt44, Wdr53, Wbp1, Rnf139, Rfx1, Vapb, Sap30bp, Mybbp1a, Gphr, Exoc8, Pdp2, Ddx19b, Pnp, Sigmar1, Reep4, Miga2, Recql4, Nfx1, Nom1,
Hnrnpl, Asgr1, Slc13a4, Osbpl8, Hsbp1, Fadd, Taf15, Siral2, S100a3, Cwc27, Clybl, Ncapg2, B4galnt1, Smc2, Ywhab, Zgrf1, Mfap1a, Mbd2, Ercc5, Xpo1, Ccdc93, Rgcc, Rnpepl1, Chek1, Rap2c,
Dmwd, Ssx2ip, Polr1e, Nifk, Polq, Polr1g, Serpina10, Mdh1, Ube2a, Sos1, Traf3ip3, Fmo1, Ift140, Cpsf3, Ids, Chst10, Zfr, Mob3c, Tars1, Snupn, Cyp2c67, Gca, Med9, Thada, Tmem101,
Ikzf5, Uvrag, Selenom, Bco2, Rmc1, Cux2, Iws1, Kpna1, Efr3a, Tlr1, Focad, Zbtb49, Gdi2, Eif4ebp1, Pon3, Pop1, Rab33b, Afg2a, Hpdl, Ric8a, Tex2, Pold2, Septin11, Zkscan5, Mrps16,
Uchl5, Nacc1, Tkfc, Eif1b, Txnl4a, Eefsec, Slc35b1, 3110070M22Rik, Ptrh2, Ssmem1, Smap2, Pgap2, Hsd17b2, Abca2, Ampd3, Hipk1, Enc1, Jrkl, Snhg16, Eif3g, Senp7, Tmc1, Il17re, Swi5, Sema3b,
Spata13, Ephb3, Upb1, Txndc11, B4galt7, Lrriq3, Arfgef2, Slc41a2, Sfxn2, Gtf3c4, E2f4, Hbq1b, Farp2, Adgrv1, Tars2, Uqcc2, Acot1, Sntb2, Isoc2a, Vgll4, Ndufs1, Lsm3, Ndufa3, Ubap1, Xab2,
Arpin, Uroc1, Rack1, Klre1, Mrpl11, 4933430I17Rik, Apip, Snrpb2, Helq, Zfp827, Pramel6, Gmfg, Tagln2, Ccnj, Kdm4b, Kif5c, Taf5, H3-3a, Pdzd9, Nfe2l2, Rsl24d1, Dlg2, Aspa, Rp9, Tbl1x,
Utp11, Tbcd, Mapk9, Macroh2a1, Tmx4, Top6bl, Mrps14, Tns1, Zfyve19, Nnt, Smn1, Kyat3, Spns1, Spc25, Ywhae, Fam76b, Arhgef12, Hnrnpdl, Tpx2, Adam11, Zfp566, Rps27l, Armcx5, Evi5l, Ctdnep1,
Asxl1, Setdb2, Smarca5, Ftl1, Sh2b3, Gins3, Ivd, Plpp6, Fam149b, Mcm7, Hnrnpa1, Nkrf, Mid2, Ugt1a6a, Tmem9b, Chchd2, Map2k2, Kiz, Cntrob, Rrs1, Tmem98, Hilpda, Psma2, Akr1c20, Ssb,
Coq10b, Anapc5, Sass6, Gpam, Slc36a1, Nop9, Zdhhc3, Tsc1, Tlcd2, Arrdc1, Noxo1, Ccdc28a, AA474408, Gm10719, Canx, Fgfr1, Cpsf2, Ddo, Dapk3, Gfap, Vkorc1, Ptch1, Ndufab1, Ccdc15, Aox1,
Vps37d, Zfp422, Klf16, Nosip, Ddah2, Cds2, Polk, Pcdhgc5, Pdcd6ip, Gimap5, Gse1, Hcfc2, Ect2, Cdk5, Mgat1, Cmtr1, Hexim1, Dars1, Ttc36, Fv1, Dhx38, Ascc1, Ppp2r1b, Btf3, Calm1,
Smarcd3, Usp16, Cdc20b, D130043K22Rik, Pcsk4, Apol7e, Dapp1, Hook2, Socs1, Leng8, Timeless, Cnbd2, Zc3h12a, Diaph2, Chd7, Rexo2, Csnk1g3, Exoc7, Slc46a3, Zbtb17, Pim3, Trim69, Kmt5b, Uimc1, Mecr,
Ngly1, Fam43a, Dot1l, Lyst, Bphl, Ro60, Zcchc14, Mycbp, Hnf4a, Isoc2b, Iba57, Slc36a4, Pa2g4, Fam120b, Npdc1, Mrpl20, Rbm15b, Tshz1, Pik3r2, Pfdn6, Ppp1r11, Pdf, Khk, Pcnx3, Fdps
